Organism: Mus musculus
Source: miEAA, miRTarBase mature

microRNAs (10):
mmu-miR-669f-3p, mmu-miR-669m-3p, mmu-miR-694, mmu-miR-466n-3p, mmu-miR-466a-3p, mmu-miR-466d-3p, mmu-miR-466e-3p, mmu-miR-129-5p, mmu-miR-467g, mmu-miR-297b-3p

microRNA set: Mindy2
